Organism: Homo sapiens
Source: Orphanet rare diseases and associated genes

Associated genes (1):
- KITLG (KIT ligand): disease-causing germline mutation(s), PMID:21368769

Disease: Familial progressive hyper- and hypopigmentation
Familial progressive hyper- and hypopigmentation is a rare, genetic, skin pigmentation anomaly disorder characterized by progressive, diffuse, partly blotchy, hyperpigmented lesions that are intermixed with multiple café-au-lait spots, hypopigmented maculae and lentigines and are located on the face, neck, trunk and limbs, as well as, frequently, the palms, soles and oral mucosa. Dispigmentation pattern can range from well isolated café-au-lait/hypopigmented patches on a background of normal-appearing skin to confetti-like or mottled appearance.
Identifier: ORPHA:280628
Parent terms: is a Genetic pigmentation anomaly of the skin; is a Pigmentation anomaly of the skin
